GO term: ATP-dependent NAD(P)H-hydrate dehydratase activity
Species: Canis lupus familiaris
Database: Gene Ontology annotations
Description: Catalysis of the reaction: (6S)-6beta-hydroxy-1,4,5,6-tetrahydronicotinamide adenine dinucleotide + ATP = ADP + H+ + NAD(P)H + phosphate.
Identifier: GO:0047453
Synonyms: ATP-dependent H(4)NAD(P)OH dehydratase activity; ATP-dependent H4NAD(P)OH dehydratase activity
Parent terms: is a hydro-lyase activity
Aspect: molecular function
Evidence codes: IBA biological aspect of ancestor; IEA electronic annotation; ISS sequence or structural similarity

Genes annotated directly (1):
- NAXD (NAD(P)HX dehydratase): enables, IEA; IBA; ISS
